Organism: Rattus norvegicus
Source: Alliance of Genome Resources disease annotations
Evidence codes: IEA electronic annotation

Associated genes (2):
- Col18a1 (collagen type XVIII alpha 1 chain): implicated via orthology, IEA based on Col18a1 (Mmu)
- Gpnmb (glycoprotein nmb): implicated via orthology, IEA based on Gpnmb (Mmu)

Disease: pigment dispersion syndrome
An eye disease characterized by slit-like depigmented areas of the iris with up to 50% of patients going on to develop glaucoma.
Identifier: DOID:0060680
Synonyms: glaucoma-related pigment dispersion syndrome; GPDS1; PDS; pigment-dispersion type glaucoma
Parent terms: is a open-angle glaucoma; is a syndrome
